Compounds and their targets, DrugCentral
Organism: Loa loa

diethylcarbamazine: Nematode GABA-A receptor (E1FVX6|E1G1C3; positive modulator; mechanism of action; ion channel)
